Organism: Homo sapiens
Source: HGNC gene groups

Members (6):
ALOX12, ALOX5, ALOXE3, ALOX12B, ALOX15B, ALOX15

Gene group: Arachidonate lipoxygenases (ALOX)
Lipoxygenases ( EC 1.13.11.- ) are a family of iron -containing enzymes that catalyse the dioxygenation of polyunsaturated fatty acids in lipids containing a cis,cis-1,4- pentadiene structure. It catalyses the following reaction:   fatty acid + O 2 = fatty acid hydroperoxide   Lipoxygenases are found in plants, animals and fungi. Products of lipoxygenases are involved in diverse cell functions.
Identifier: HGNC group 407
